# mir559

Organism: Homo sapiens
Source: Harmonizome dataset GeneRIF Biological Term Annotations
Set type: biological term
Association: gene-biological term associations from literature-supported statements describing functions of genes
Measurement: association by literature curation

microRNA 559. microRNAs (miRNAs) are short (20-24 nt) non-coding RNAs that are involved in post-transcriptional regulation of gene expression in multicellular organisms by affecting both the stability and translation of mRNAs. miRNAs are transcribed by RNA polymerase II as part of capped and polyadenylated primary transcripts (pri-miRNAs) that can be either protein-coding or non-coding. The primary transcript is cleaved by the Drosha ribonuclease III enzyme to produce an approximately 70-nt stem-loop precursor miRNA (pre-miRNA), which is further cleaved by the cytoplasmic Dicer ribonuclease to generate the mature miRNA and antisense miRNA star (miRNA*) products. The mature miRNA is incorporated into a RNA-induced silencing complex (RISC), which recognizes target mRNAs through imperfect base pairing with the miRNA and most commonly results in translational inhibition or destabilization of the target mRNA. The RefSeq represents the predicted microRNA stem-loop. [provided by RefSeq, Sep 2009] (NCBI Entrez Gene Database, 693144)

Genes (4):
- MIR559 (microRNA 559)
- MIR548D2 (microRNA 548d-2)
- MIR548D1 (microRNA 548d-1)
- ERBB2 (erb-b2 receptor tyrosine kinase 2)
